Organism: Homo sapiens
Source: Probes & Drugs

Targets (10):
- CASP3 (caspase 3): biochemical pActivity 5.69
- RORC (RAR related orphan receptor C): biochemical pActivity 5.08
- MEN1 (menin 1): biochemical pActivity 4.58
- NPC1 (NPC intracellular cholesterol transporter 1): biochemical pActivity 6.35
- KMT2A (lysine methyltransferase 2A): biochemical pActivity 4.58
- SENP8 (SUMO peptidase family member, NEDD8 specific): biochemical pActivity 5.76
- SENP6 (SUMO specific peptidase 6): biochemical pActivity 5.76
- GAA (alpha glucosidase): biochemical pActivity 4.3
- SKA: biochemical pActivity 4.67
- RAB9A (RAB9A, member RAS oncogene family): biochemical pActivity 7.0

Compound: PD228767
